# coronary vein morphogenesis (GO:0003169)

Organism: Mus musculus
Source: miEAA, GO Annotations indirect mature

microRNAs (27):
- mmu-miR-106a-5p
- mmu-miR-126a-3p
- mmu-miR-139-5p
- mmu-miR-146a-3p
- mmu-miR-146a-5p
- mmu-miR-146b-5p
- mmu-miR-150-5p
- mmu-miR-15a-5p
- mmu-miR-16-5p
- mmu-miR-17-3p
- mmu-miR-17-5p
- mmu-miR-20a-5p
- mmu-miR-20b-5p
- mmu-miR-29b-3p
- mmu-miR-329-3p
- mmu-miR-340-5p
- mmu-miR-34a-3p
- mmu-miR-34a-5p
- mmu-miR-34c-5p
- mmu-miR-362-3p
- mmu-miR-380-3p
- mmu-miR-381-3p
- mmu-miR-466f-3p
- mmu-miR-466i-3p
- mmu-miR-499-5p
- mmu-miR-539-3p
- mmu-miR-93-5p
